Structure: basal ganglia (part 1 of 5)
Species: Mus musculus
Database: Alliance of Genome Resources curated wild-type expression
Identifier: EMAPA:32673
Parent terms: part of telencephalon
Child terms with annotated genes: amygdala (2333); pallidum (984); claustrum (28)
Aspect: anatomical structure

Genes expressed here (2635):
- Ubr4 (ubiquitin protein ligase E3 component n-recognin 4): (TS22, RNA in situ) PMID:14681479
- Tbc1d17: (TS28, RNA in situ) PMID:16602821
- Enah: (TS28, RNA in situ) PMID:16602821
- Hcfc2: (TS28, RNA in situ) PMID:16602821
- Ly6h: (TS28, RNA in situ) PMID:16602821
- Pcyt1a: (TS22, RNA in situ) PMID:14681479; (TS28, RNA in situ) PMID:16602821
- Tac1: (TS22, RNA in situ) PMID:14681479
- Pla2g12a (phospholipase A2, group XIIA): (TS22, RNA in situ) PMID:14681479
- Gabra5: (TS22, RNA in situ) PMID:21862448; (TS23, RNA in situ) PMID:21862448; 1 more
- Tyr: (TS28, RNA in situ) PMID:16602821
- Pank1: (TS22, RNA in situ) PMID:14681479
- Kyat1: (TS22, RNA in situ) PMID:14681479
- Plcb4: (TS22, RNA in situ) PMID:14681479
- Hddc3: (TS28, RNA in situ) PMID:16602821
- Prpf40a: (TS28, RNA in situ) PMID:16602821; (TS22, RNA in situ) PMID:14681479
- Naip5: (TS28, RNA in situ) PMID:16602821
- Ryk: (TS22, RNA in situ) PMID:14681479
- Dtx4: (TS28, RNA in situ) PMID:16602821
- Gpam (glycerol-3-phosphate acyltransferase, mitochondrial): (TS22, RNA in situ) PMID:14681479
- Osbpl1a: (TS28, RNA in situ) PMID:16602821
- Csnk2a1: (TS22, RNA in situ) PMID:14681479; (TS28, RNA in situ) PMID:16602821
- Calcb (calcitonin-related polypeptide, beta): (TS22, RNA in situ) PMID:14681479
- Htr5b: (TS28, RNA in situ) PMID:16602821
- Pemt (phosphatidylethanolamine N-methyltransferase): (TS28, RNA in situ) PMID:16602821
- 1810015C11Rik: (TS28, RNA in situ) PMID:16602821
- Diras1: (TS28, RNA in situ) PMID:16602821
- Cacng8: (TS28, RNA in situ) PMID:16602821
- Aff4: (TS22, RNA in situ) PMID:14681479
- Bnip3l: (TS22, RNA in situ) PMID:14681479; (TS28, RNA in situ) PMID:16602821
- Washc3: (TS28, RNA in situ) PMID:16602821
- Acvr1c: (TS28, RNA in situ) PMID:16602821
- Cd200r1: (TS28, RNA in situ) PMID:16602821
- Wdr12: (TS28, RNA in situ) PMID:16602821
- Odc1: (TS28, RNA in situ) PMID:16602821; (TS22, RNA in situ) PMID:14681479
- Dlx3: (TS28, RNA in situ) PMID:16602821; (TS22, RNA in situ) PMID:14681479
- Casp3: (TS28, RNA in situ) PMID:16602821
- Ndufb3: (TS22, RNA in situ) PMID:14681479
- Sox1: (TS22, RNA in situ) PMID:14681479
- Rps6ka3: (TS28, RNA in situ) PMID:16602821
- Jund: (TS22, RNA in situ) PMID:14681479
- Cnot8: (TS28, western) PMID:21741365
- Foxm1: (TS28, RNA in situ) PMID:16602821; (TS22, RNA in situ) PMID:14681479
- Camk2a: (TS28, RNA in situ) PMID:16602821
- Gars1: (TS22, RNA in situ) PMID:14681479
- Azin2: (TS22, RNA in situ) PMID:14681479
- Kcnj15: (TS22, RNA in situ) PMID:14681479
- Hgh1: (TS28, RNA in situ) PMID:16602821
- Parvb: (TS22, RNA in situ) PMID:14681479
- Pla2g5 (phospholipase A2, group V): (TS22, RNA in situ) PMID:14681479
- Cd81: (TS22, RNA in situ) PMID:14681479
- St18: (TS22, RNA in situ) PMID:24214099; (TS23, RNA in situ) PMID:24214099
- Sdcbp: (TS28, RNA in situ) PMID:16602821
- Ndfip2: (TS28, RNA in situ) PMID:16602821
- Sdha: (TS22, RNA in situ) PMID:14681479
- Vldlr: (TS22, RNA in situ) PMID:14681479
- Nanos1: (TS28, RNA in situ) PMID:16602821
- Adcy8: (TS22, RNA in situ) PMID:14681479
- Glo1: (TS28, RNA in situ) PMID:16602821
- Hoxc5: (TS28, RNA in situ) PMID:16602821
- Crabp1: (TS22, RNA in situ) PMID:14681479
- Rfxank: (TS28, RNA in situ) PMID:16602821
- Senp2: (TS28, RNA in situ) PMID:16602821
- Pds5a: (TS22, RNA in situ) PMID:14681479
- A330009N23Rik: (TS28, RNA in situ) PMID:16602821
- Agk: (TS22, RNA in situ) PMID:14681479
- Polr2g: (TS22, RNA in situ) PMID:14681479
- St6gal1: (TS22, RNA in situ) PMID:14681479
- Cdh2: (TS22, RNA in situ) PMID:14681479
- Pdxdc1: (TS28, RNA in situ) PMID:16602821
- Nkd2: (TS28, RNA in situ) PMID:16602821
- Atf5: (TS22, RNA in situ) PMID:14681479
- Hspb8: (TS22, RNA in situ) PMID:14681479
- Synj1: (TS22, RNA in situ) PMID:14681479
- Plcd3: (TS22, RNA in situ) PMID:14681479
- Brd7: (TS28, RNA in situ) PMID:16602821
- Septin3: (TS28, RNA in situ) PMID:16602821
- Baz2a: (TS28, RNA in situ) PMID:16602821
- Ppp2r5c: (TS28, RNA in situ) PMID:16602821
- Plk3 (polo like kinase 3): (TS28, RNA in situ) PMID:16602821
- Pkd2: (TS28, RNA in situ) PMID:16602821
- Hspa12a: (TS28, RNA in situ) PMID:16602821
- Mtmr6: (TS22, RNA in situ) PMID:14681479
- Tcf12: (TS22, RNA in situ) PMID:14681479
- Plxnb2: (TS22, RNA in situ) PMID:14681479
- Dtymk (deoxythymidylate kinase): (TS22, RNA in situ) PMID:14681479
- Atp11a: (TS28, RNA in situ) PMID:16602821
- Epha2: (TS28, RNA in situ) PMID:16602821
- Ndn (necdin, MAGE family member): (TS23, immunohistochemistry) PMID:10965153; (TS22, RNA in situ) PMID:14681479
- Casr: (TS28, RNA in situ) PMID:16602821
- Spag9: (TS28, RNA in situ) PMID:16602821
- Lhx9: (TS22, RNA in situ) PMID:14681479; (TS28, RNA in situ) PMID:16602821
- Itga3: (TS28, RNA in situ) PMID:16602821; (TS22, RNA in situ) PMID:14681479
- Insm1 (insulinoma-associated 1): (TS22, RNA in situ) PMID:14681479
- Uqcrc1: (TS22, RNA in situ) PMID:14681479
- Sod2: (TS22, RNA in situ) PMID:14681479
- Dgkq: (TS28, RNA in situ) PMID:16602821
- Ncan: (TS24, RNA in situ) PMID:21353194; (TS22, RNA in situ) PMID:21353194; 1 more
- Pole3: (TS22, RNA in situ) PMID:14681479
- Rpn1 (ribophorin I): (TS22, RNA in situ) PMID:14681479
- Acad11 (acyl-Coenzyme A dehydrogenase family, member 11): (TS28, RNA in situ) PMID:16602821
- Xylt2: (TS22, RNA in situ) PMID:14681479
- Ncam2 (neural cell adhesion molecule 2): (TS22, RNA in situ) PMID:14681479
- Slc26a7: (TS22, RNA in situ) PMID:14681479
- Abca8a: (TS25, RNA in situ) PMID:21862448; (TS23, RNA in situ) PMID:21862448
- Ctnna2 (catenin alpha 2): (TS22, RNA in situ) PMID:14681479
- Cs: (TS22, RNA in situ) PMID:14681479
- Uchl1: (TS22, RNA in situ) PMID:14681479; (TS28, RNA in situ) PMID:16602821
- Tph1: (TS28, RNA in situ) PMID:16602821
- Phf2: (TS22, RNA in situ) PMID:14681479
- Pomgnt1: (TS22, RNA in situ) PMID:14681479
- Cfap410: (TS22, RNA in situ) PMID:14681479
- Fem1a: (TS28, RNA in situ) PMID:16602821
- Prps1: (TS28, RNA in situ) PMID:16602821
- Espl1: (TS22, RNA in situ) PMID:14681479
- Fgfr4 (fibroblast growth factor receptor 4): (TS22, RNA in situ) PMID:14681479; (TS28, RNA in situ) PMID:16602821
- Ppfia4: (TS28, RNA in situ) PMID:16602821
- Lhx6: (TS22, RNA in situ) PMID:14681479; (TS28, RNA in situ) PMID:16602821
- A330076H08Rik: (TS28, RNA in situ) PMID:16602821
- Ppih: (TS28, RNA in situ) PMID:16602821
- Exosc6: (TS28, RNA in situ) PMID:16602821
- Bcan: (TS22, RNA in situ) PMID:14681479
- Abcd2: (TS22, RNA in situ) PMID:14681479
- Rbm4 (RNA binding motif protein 4): (TS22, RNA in situ) PMID:14681479
- Celf2: (TS28, RNA in situ) PMID:16602821
- Slc6a17: (TS22, RNA in situ) PMID:14681479
- Sin3a: (TS28, RNA in situ) PMID:16602821
- Prmt2: (TS22, RNA in situ) PMID:14681479
- Epyc: (TS28, RNA in situ) PMID:16602821
- Dgcr8: (TS28, RNA in situ) PMID:16602821; (TS28, RT-PCR) PMID:14614146
- Pou3f1: (TS22, RNA in situ) PMID:14681479
- Lmo4: (TS22, RNA in situ) PMID:10512198; (TS28, RNA in situ) PMID:10512198; 1 more
- Socs2: (TS27, RNA in situ) PMID:10867663; (TS28, RNA in situ) PMID:10867663
- Nme6: (TS22, RNA in situ) PMID:14681479
- Fam114a2: (TS22, RNA in situ) PMID:14681479
- Syt4: (TS22, RNA in situ) PMID:14681479
- Rsph1: (TS22, RNA in situ) PMID:14681479
- Fbxw2: (TS28, RNA in situ) PMID:16602821
- Umad1: (TS28, RNA in situ) PMID:16602821
- C130051G18Rik: (TS28, RNA in situ) PMID:16602821
- Dclk1 (doublecortin-like kinase 1): (TS28, RNA in situ) PMID:16602821
- Parva: (TS22, RNA in situ) PMID:14681479
- Idh3g: (TS22, RNA in situ) PMID:14681479
- Sstr2: (TS28, RNA in situ) PMID:16602821
- Slc27a1: (TS22, RNA in situ) PMID:14681479
- Gli2: (TS28, RNA in situ) PMID:16602821
- Itm2c: (TS28, RNA in situ) PMID:16602821
- Lpar3: (TS28, RNA in situ) PMID:16602821
- Lrfn5 (leucine rich repeat and fibronectin type III domain containing 5): (TS28, RNA in situ) PMID:16602821
- Tle5: (TS22, RNA in situ) PMID:14681479
- Ppp2cb: (TS28, RNA in situ) PMID:16602821
- Aplp1: (TS28, RNA in situ) PMID:16602821
- Enc1: (TS28, RNA in situ) PMID:16602821; (TS22, RNA in situ) PMID:14681479
- Bicc1 (BicC family RNA binding protein 1): (TS28, RNA in situ) PMID:16602821
- Sgo1 (shugoshin 1): (TS22, RNA in situ) PMID:14681479
- Txnrd1: (TS22, RNA in situ) PMID:14681479
- Serf1 (small EDRK-rich factor 1): (TS28, RNA in situ) PMID:16602821
- Nsdhl: (TS22, RNA in situ) PMID:14681479
- Slc25a1: (TS28, RT-PCR) PMID:14614146
- Fstl5: (TS28, RNA in situ) PMID:16602821
- Plp1: (TS22, RNA in situ) PMID:14681479
- Foxb2: (TS22, RNA in situ) PMID:14681479
- Cntn1: (TS22, RNA in situ) PMID:14681479
- Chchd3: (TS28, RNA in situ) PMID:16602821
- Lars1: (TS22, RNA in situ) PMID:14681479
- Robo1 (roundabout guidance receptor 1): (TS23, immunohistochemistry) PMID:18054781; (TS25, immunohistochemistry) PMID:18054781
- Cox5b: (TS22, RNA in situ) PMID:14681479
- Dctd: (TS22, RNA in situ) PMID:14681479
- Gabra6: (TS28, RNA in situ) PMID:16602821
- Tgif2: (TS22, RNA in situ) PMID:14681479
- Sucla2 (succinate-Coenzyme A ligase, ADP-forming, beta subunit): (TS22, RNA in situ) PMID:14681479
- Cbln1: (TS28, RNA in situ) PMID:16602821
- Spi1: (TS22, RNA in situ) PMID:14681479
- Stau2: (TS28, RNA in situ) PMID:16602821
- Dvl1: (TS28, RNA in situ) PMID:16602821
- Tle3: (TS22, RNA in situ) PMID:14681479
- Dpysl4: (TS22, RNA in situ) PMID:14681479
- Hadha: (TS22, RNA in situ) PMID:14681479
- Lrp5: (TS22, RNA in situ) PMID:14681479
- Sod1: (TS22, RNA in situ) PMID:14681479; (TS28, RNA in situ) PMID:16602821
- Bpifa2: (TS28, RNA in situ) PMID:16602821
- Grm1: (TS28, RNA in situ) PMID:16602821; (TS22, RNA in situ) PMID:14681479
- Hand1: (TS22, RNA in situ) PMID:14681479
- Drg1: (TS22, RNA in situ) PMID:14681479
- Cadm1: (TS28, RNA in situ) PMID:16602821
- Atg4d: (TS28, RNA in situ) PMID:16602821
- Eno3 (enolase 3, beta muscle): (TS22, RNA in situ) PMID:14681479
- Ulk1: (TS28, RNA in situ) PMID:16602821
- Mmp15: (TS22, RNA in situ) PMID:14681479
- Insm2: (TS28, RNA in situ) PMID:16602821
- Baz1b (bromodomain adjacent to zinc finger domain, 1B): (TS28, RNA in situ) PMID:16602821
- Mthfd1: (TS22, RNA in situ) PMID:14681479
- Acvr2b: (TS28, RNA in situ) PMID:16602821
- Gmppa: (TS28, RNA in situ) PMID:16602821
- Fzd4: (TS22, RNA in situ) PMID:14681479
- Gabrg1: (TS28, RNA in situ) PMID:16602821
- Lhx1: (TS28, RNA in situ) PMID:16602821; (TS22, RNA in situ) PMID:14681479
- Bbs2: (TS28, RNA in situ) PMID:16602821
- Ccl25: (TS28, RNA in situ) PMID:16602821
- Ercc5: (TS28, RNA in situ) PMID:16602821
- Mfng: (TS22, RNA in situ) PMID:14681479
- Prkca: (TS22, RNA in situ) PMID:14681479
- Lta4h: (TS22, RNA in situ) PMID:14681479
- Pak1: (TS22, RNA in situ) PMID:14681479; (TS28, RNA in situ) PMID:16602821
- Snw1: (TS22, RNA in situ) PMID:14681479
- Arpp21: (TS28, RNA in situ) PMID:16602821
- Copg1: (TS22, RNA in situ) PMID:14681479
- Ptma: (TS28, RNA in situ) PMID:16602821
- Bin1: (TS28, RNA in situ) PMID:16602821
- Cit: (TS28, RNA in situ) PMID:16602821
- Ikzf4: (TS28, RNA in situ) PMID:16602821
- Ssbp3: (TS28, RNA in situ) PMID:16602821
- Kctd13: (TS28, RNA in situ) PMID:16602821
- Elf3: (TS28, RNA in situ) PMID:16602821
- Gcsh: (TS22, RNA in situ) PMID:14681479
- Col4a1: (TS22, RNA in situ) PMID:14681479
- Dtx1: (TS22, RNA in situ) PMID:14681479
- Bclaf3: (TS28, RNA in situ) PMID:16602821
- Fgf3: (TS22, RNA in situ) PMID:14681479
- Nfia: (TS22, RNA in situ) PMID:14681479
- Pbk: (TS22, RNA in situ) PMID:14681479
- Tac2: (TS28, RNA in situ) PMID:16602821
- Adnp: (TS28, RNA in situ) PMID:16602821
- Dars1: (TS22, RNA in situ) PMID:14681479
- Mrpl15: (TS28, RNA in situ) PMID:16602821
- Dhx58: (TS28, RNA in situ) PMID:16602821
- Akna: (TS22, RNA in situ) PMID:14681479; (TS28, RNA in situ) PMID:16602821
- B3gat2: (TS22, RNA in situ) PMID:14681479
- Msra: (TS22, RNA in situ) PMID:14681479
- Ppox: (TS22, RNA in situ) PMID:14681479
- Hsp90ab1: (TS28, RNA in situ) PMID:16602821
- Pou6f1: (TS28, RNA in situ) PMID:16602821
- Clu: (TS22, RNA in situ) PMID:14681479; (TS28, RNA in situ) PMID:16602821
- Lpar1: (TS28, RNA in situ) PMID:16602821; (TS28, RNA in situ) PMID:9717712
- Ptprz1: (TS28, RNA in situ) PMID:16602821
- Ndrg4: (TS28, RNA in situ) PMID:16602821
- Bahcc1: (TS28, RNA in situ) PMID:16602821
- Ip6k2: (TS22, RNA in situ) PMID:14681479
- Ednrb: (TS28, RNA in situ) PMID:16602821
- Dock2: (TS28, RNA in situ) PMID:16602821
- Lrig2: (TS28, RNA in situ) PMID:16602821
- Slc23a2: (TS28, RNA in situ) PMID:16602821
- Hecw1: (TS22, RNA in situ) PMID:14681479
- Npr2: (TS22, RNA in situ) PMID:14681479
- Gyg1: (TS22, RNA in situ) PMID:14681479
- Ebf1 (early B cell factor 1): (TS26, RNA in situ) PMID:30635555; (TS22, RNA in situ) PMID:14681479
- Cln6: (TS28, RNA in situ) PMID:16602821
- Brwd1: (TS22, RNA in situ) PMID:14681479
- Mbp (myelin basic protein): (TS28, RNA in situ) PMID:16602821
- Ndufs2: (TS22, RNA in situ) PMID:14681479
- Arx (aristaless related homeobox): (TS22, RNA in situ) PMID:14681479
- Ufd1: (TS28, RT-PCR) PMID:14614146; (TS28, immunohistochemistry) PMID:14614146
- Eif2b5: (TS28, RNA in situ) PMID:16602821
- Nos3: (TS22, RNA in situ) PMID:14681479
- Farsb: (TS22, RNA in situ) PMID:14681479
- Nfil3: (TS28, RNA in situ) PMID:16602821
- Flt1: (TS28, RNA in situ) PMID:16602821
- Stra6 (stimulated by retinoic acid gene 6): (TS28, RNA in situ) PMID:16602821
- Mcfd2: (TS28, RNA in situ) PMID:16602821
- Ceacam1: (TS28, RNA in situ) PMID:16602821
- Sesn2: (TS28, RNA in situ) PMID:16602821
- Gsto1: (TS22, RNA in situ) PMID:14681479
- Aspa: (TS28, RNA in situ) PMID:16602821
- Bub1 (BUB1, mitotic checkpoint serine/threonine kinase): (TS22, RNA in situ) PMID:14681479
- Nedd4l: (TS28, RNA in situ) PMID:16602821
- Defb11: (TS28, RNA in situ) PMID:16602821
- Map3k5: (TS28, RNA in situ) PMID:16602821; (TS22, RNA in situ) PMID:14681479
- Penk: (TS28, RNA in situ) PMID:16602821; (TS22, RNA in situ) PMID:14681479; 1 more
- Asrgl1: (TS22, RNA in situ) PMID:14681479
- Actl6a: (TS28, RNA in situ) PMID:16602821
- Pla2r1: (TS28, RNA in situ) PMID:16602821
- Vim: (TS22, RNA in situ) PMID:14681479
- Ca12: (TS22, RNA in situ) PMID:14681479; (TS28, RNA in situ) PMID:16602821
- Cyp51: (TS22, RNA in situ) PMID:14681479
- Pyroxd1: (TS28, RNA in situ) PMID:16602821
- Zfand5: (TS22, RNA in situ) PMID:14681479
- Ctsc (cathepsin C): (TS28, RNA in situ) PMID:16602821
- Nfe2l2: (TS22, RNA in situ) PMID:14681479
- Fcer1g: (TS28, RNA in situ) PMID:16602821
- Cxcl5: (TS28, RNA in situ) PMID:16602821
- Pitpnm2: (TS28, RNA in situ) PMID:16602821
- Trpv1: (TS28, RNA in situ) PMID:16602821
- Ephb6: (TS28, RNA in situ) PMID:16602821; (TS22, RNA in situ) PMID:14681479
- Lix1: (TS22, RNA in situ) PMID:14681479
- Robo2 (roundabout guidance receptor 2): (TS25, immunohistochemistry) PMID:18054781; (TS28, RNA in situ) PMID:16602821; 1 more
- Pdpn: (TS28, RNA in situ) PMID:16602821
- Nek7: (TS22, RNA in situ) PMID:14681479
- G3bp1: (TS22, RNA in situ) PMID:14681479
- Agtr1a: (TS28, RNA in situ) PMID:16602821
- F2r: (TS28, RNA in situ) PMID:16602821
- Pafah1b3: (TS28, RNA in situ) PMID:16602821
- Kremen1: (TS22, RNA in situ) PMID:14681479
- Adat1 (adenosine deaminase, tRNA-specific 1): (TS22, RNA in situ) PMID:14681479
- Trim21: (TS28, RNA in situ) PMID:16602821
- Foxe3: (TS22, RNA in situ) PMID:14681479
- Dyrk1a: (TS28, RNA in situ) PMID:16602821
- Myo1b: (TS28, RNA in situ) PMID:16602821
- Atp5mf: (TS28, RNA in situ) PMID:16602821
- Wnt7b: (TS22, RNA in situ) PMID:14681479
- Mlst8: (TS28, RNA in situ) PMID:16602821
- Unc5cl: (TS28, RNA in situ) PMID:16602821
- Med14 (mediator complex subunit 14): (TS22, RNA in situ) PMID:14681479
- Dmrt2: (TS26, RNA in situ) PMID:41630050
- Pigq: (TS22, RNA in situ) PMID:14681479
- Paxbp1: (TS22, RNA in situ) PMID:14681479
- Drd1: (TS22, RNA in situ) PMID:14681479; (TS28, RNA in situ) PMID:16602821
- Mylk (myosin, light polypeptide kinase): (TS28, RNA in situ) PMID:16602821
- Mgll: (TS22, RNA in situ) PMID:14681479
- Foxo1: (TS28, RNA in situ) PMID:16602821
- Ugp2: (TS22, RNA in situ) PMID:14681479
- Ireb2: (TS22, RNA in situ) PMID:14681479
- Tcf7l1 (transcription factor 7 like 1 (T cell specific, HMG box)): (TS22, RNA in situ) PMID:14681479
- Cap1: (TS28, RNA in situ) PMID:16602821
- Mef2c (myocyte enhancer factor 2C): (TS25, RNA in situ) PMID:9188042; (TS22, RNA in situ) PMID:14681479; 1 more
- Tcf7: (TS22, RNA in situ) PMID:14681479
- Rps6ka2 (ribosomal protein S6 kinase A2): (TS22, RNA in situ) PMID:14681479
- Hsd17b4: (TS22, RNA in situ) PMID:14681479
- Cmklr1: (TS28, RNA in situ) PMID:16602821
- Pten: (TS28, RNA in situ) PMID:16602821
- Atg12: (TS28, RNA in situ) PMID:16602821
- Clstn1: (TS28, RNA in situ) PMID:16602821
- Septin4: (TS28, RNA in situ) PMID:16602821
- Galnt9: (TS22, RNA in situ) PMID:14681479
- Fabp7: (TS28, RNA in situ) PMID:16602821
- Ndrg2: (TS22, RNA in situ) PMID:14681479
- Rgs8: (TS28, RNA in situ) PMID:16602821
- Rbm11: (TS22, RNA in situ) PMID:14681479
- Lrrc47 (leucine rich repeat containing 47): (TS28, RNA in situ) PMID:16602821
- Sult2b1: (TS22, RNA in situ) PMID:14681479
- Akt3: (TS28, RNA in situ) PMID:16602821
- Gcat: (TS22, RNA in situ) PMID:14681479
- Cad: (TS22, RNA in situ) PMID:14681479
- Syt5: (TS22, RNA in situ) PMID:14681479
- Caprin1: (TS28, RNA in situ) PMID:16602821
- Dusp1 (dual specificity phosphatase 1): (TS22, RNA in situ) PMID:14681479; (TS28, RNA in situ) PMID:16602821
- Pycr2: (TS22, RNA in situ) PMID:14681479
- Mtap: (TS22, RNA in situ) PMID:14681479
- Klf10: (TS28, RNA in situ) PMID:16602821
- Aldh1l1: (TS22, RNA in situ) PMID:14681479
- Nt5c3: (TS22, RNA in situ) PMID:14681479
- Foxj2: (TS28, RNA in situ) PMID:16602821; (TS22, RNA in situ) PMID:14681479
- Gpt: (TS22, RNA in situ) PMID:14681479
- Htr1a: (TS28, RNA in situ) PMID:16602821
- Dpysl3: (TS22, RNA in situ) PMID:14681479
- Pde7a: (TS22, RNA in situ) PMID:14681479
- Npepps: (TS22, RNA in situ) PMID:14681479
- Slc35b4: (TS22, RNA in situ) PMID:14681479
- Sox11: (TS28, RNA in situ) PMID:16602821; (TS22, RNA in situ) PMID:14681479
- Gtpbp2: (TS28, RNA in situ) PMID:16602821
- Samd3: (TS22, RNA in situ) PMID:14681479
- Dnajb9: (TS22, RNA in situ) PMID:14681479
- Satb1: (TS22, RNA in situ) PMID:14681479
- Gm4129: (TS28, RNA in situ) PMID:16602821
- Chat: (TS28, RNA in situ) PMID:16602821; (TS22, RNA in situ) PMID:14681479
- Cdc42ep4: (TS28, RNA in situ) PMID:16602821
- Csf1r: (TS28, RNA in situ) PMID:16602821
- Pfkm: (TS22, RNA in situ) PMID:14681479
- Cmtm5: (TS28, RNA in situ) PMID:16602821
- Bdh1: (TS22, RNA in situ) PMID:14681479
- Notch3 (notch 3): (TS22, RNA in situ) PMID:14681479; (TS28, RNA in situ) PMID:16602821
- Atmin: (TS28, RNA in situ) PMID:16602821
- Plxna3: (TS28, RNA in situ) PMID:16602821; (TS22, RNA in situ) PMID:14681479
- Ppp2ca: (TS22, RNA in situ) PMID:14681479
- Gbp2 (guanylate binding protein 2): (TS22, RNA in situ) PMID:14681479
- Cxcr5: (TS28, RNA in situ) PMID:16602821
- Kif17: (TS28, RNA in situ) PMID:16602821
- Egr1: (TS28, RNA in situ) PMID:16602821
- Shh: (TS22, RNA in situ) PMID:14681479; (TS28, RNA in situ) PMID:16602821
- P3h4: (TS22, RNA in situ) PMID:14681479
- Maoa: (TS22, RNA in situ) PMID:14681479; (TS28, RNA in situ) PMID:16602821
- Fktn: (TS28, RNA in situ) PMID:16602821
- Glul: (TS22, RNA in situ) PMID:14681479
- Sec23a: (TS28, RNA in situ) PMID:16602821
- Cck: (TS28, RNA in situ) PMID:16602821; (TS22, RNA in situ) PMID:14681479
- Top2a: (TS22, RNA in situ) PMID:14681479
- Vsnl1: (TS28, RNA in situ) PMID:16602821
- Atp6v0a1: (TS22, RNA in situ) PMID:14681479
- Tpp1: (TS28, RNA in situ) PMID:16602821
- Syne1: (TS22, RNA in situ) PMID:14681479
- Hsd11b1: (TS22, RNA in situ) PMID:14681479
- Srgap3: (TS22, RNA in situ) PMID:14681479; (TS28, RNA in situ) PMID:16602821; 1 more
- Asl: (TS22, RNA in situ) PMID:14681479
- Pip5k1a: (TS22, RNA in situ) PMID:14681479
- Ldb1: (TS28, RNA in situ) PMID:16602821
- Slc35e4: (TS22, RNA in situ) PMID:14681479
- Lancl1: (TS22, RNA in situ) PMID:14681479
- Nudt9: (TS28, RNA in situ) PMID:16602821
- Ddah2: (TS22, RNA in situ) PMID:14681479
- Tacr3: (TS22, RNA in situ) PMID:14681479
- Gnas: (TS28, RNA in situ) PMID:16602821
- Map2k2 (mitogen-activated protein kinase kinase 2): (TS22, RNA in situ) PMID:14681479
- Gria2: (TS28, RNA in situ) PMID:16602821
- Mbd4: (TS28, RNA in situ) PMID:16602821
- Epb41l2: (TS28, RNA in situ) PMID:16602821
- Neto2: (TS28, RNA in situ) PMID:16602821
- Gsx1: (TS22, RNA in situ) PMID:14681479
- Cntn3: (TS22, RNA in situ) PMID:14681479
- Tacr1: (TS22, RNA in situ) PMID:14681479
- Cacna2d2: (TS28, RNA in situ) PMID:16602821
- Myo7a: (TS28, RNA in situ) PMID:16602821
- Cdkn2c: (TS28, RNA in situ) PMID:16602821; (TS22, RNA in situ) PMID:14681479
- Rcan1: (TS22, RNA in situ) PMID:14681479
- Ntsr1: (TS28, RNA in situ) PMID:16602821
- Suclg2: (TS22, RNA in situ) PMID:14681479
- Aff1: (TS22, RNA in situ) PMID:14681479
- Drd3: (TS28, RNA in situ) PMID:16602821
- Erdr1y: (TS28, RNA in situ) PMID:16602821
- Nuf2: (TS22, RNA in situ) PMID:14681479
- Angpt2: (TS28, RNA in situ) PMID:16602821
- P2rx4: (TS28, RNA in situ) PMID:16602821
- Pitx1: (TS22, RNA in situ) PMID:14681479
- Park7: (TS28, RNA in situ) PMID:16602821
- Polr2h: (TS22, RNA in situ) PMID:14681479
- Pmm1: (TS22, RNA in situ) PMID:14681479
- Rbm39 (RNA binding motif protein 39): (TS28, RNA in situ) PMID:16602821
- Crim1: (TS28, RNA in situ) PMID:16602821
- Mrpl49: (TS28, RNA in situ) PMID:16602821
- Cep120: (TS28, RNA in situ) PMID:16602821
- Artn: (TS28, RNA in situ) PMID:16602821
- Ngef: (TS28, RNA in situ) PMID:12799088
- Ano1: (TS22, RNA in situ) PMID:14681479
- Cask: (TS22, RNA in situ) PMID:14681479
- Adam11: (TS28, RNA in situ) PMID:16602821
- Dusp10: (TS22, RNA in situ) PMID:14681479
- Prkag2: (TS22, RNA in situ) PMID:14681479
- Lpl: (TS22, RNA in situ) PMID:14681479
- Akap6 (A kinase anchor protein 6): (TS28, RNA in situ) PMID:16602821
- Dpysl2: (TS28, RNA in situ) PMID:16602821; (TS22, RNA in situ) PMID:14681479
- Zfp322a: (TS28, RNA in situ) PMID:16602821
- Sin3b: (TS28, RNA in situ) PMID:16602821
- Nectin3: (TS28, RNA in situ) PMID:16602821
- Snrpe: (TS28, RNA in situ) PMID:16602821
- Plagl1 (pleiomorphic adenoma gene-like 1): (TS28, RNA in situ) PMID:16602821
- Crkl: (TS28, RNA in situ) PMID:16602821; (TS28, RT-PCR) PMID:14614146
- Polr1d: (TS22, RNA in situ) PMID:14681479
- Pde8b: (TS22, RNA in situ) PMID:14681479
- Bmp2: (TS28, RNA in situ) PMID:16602821
- Abhd4: (TS28, RNA in situ) PMID:16602821
- Lims1: (TS28, RNA in situ) PMID:16602821
- Atp2b1: (TS22, RNA in situ) PMID:14681479
- Plcg1: (TS22, RNA in situ) PMID:14681479
- Aph1a (aph1 homolog A, gamma secretase subunit): (TS28, RNA in situ) PMID:16602821
- Cdk5 (cyclin dependent kinase 5): (TS22, RNA in situ) PMID:14681479; (TS28, RNA in situ) PMID:16602821
- Slc6a9: (TS28, RNA in situ) PMID:16602821
- Neurog1 (neurogenin 1): (TS22, RNA in situ) PMID:14681479
- Dnmt3a: (TS28, RNA in situ) PMID:16602821
- Rab5b: (TS28, RNA in situ) PMID:16602821
- Adora2b: (TS28, RNA in situ) PMID:16602821
- Bmp4: (TS28, RNA in situ) PMID:16602821; (TS22, RNA in situ) PMID:14681479
- Kifc1: (TS22, RNA in situ) PMID:14681479
- Scg2: (TS22, RNA in situ) PMID:14681479; (TS28, RNA in situ) PMID:16602821
- Sv2a (synaptic vesicle glycoprotein 2a): (TS22, RNA in situ) PMID:14681479
- Bok: (TS28, RNA in situ) PMID:16602821
- B3galnt1: (TS22, RNA in situ) PMID:14681479
- Ngfr: (TS22, RNA in situ) PMID:14681479; (TS28, RNA in situ) PMID:16602821
- Acp1: (TS22, RNA in situ) PMID:14681479; (TS28, RNA in situ) PMID:16602821
- Ube3c: (TS22, RNA in situ) PMID:14681479
- Hs6st1: (TS22, RNA in situ) PMID:14681479
- Camk1: (TS28, RNA in situ) PMID:16602821
- Lhx4: (TS22, RNA in situ) PMID:14681479
- Zfp358: (TS22, RNA in situ) PMID:14681479
- Dusp12: (TS28, RNA in situ) PMID:16602821
- Tgfbr1 (transforming growth factor, beta receptor I): (TS22, RNA in situ) PMID:14681479
- Ppp4r3b: (TS28, RNA in situ) PMID:16602821
- Cdh3: (TS28, RNA in situ) PMID:16602821
- Cfh: (TS28, RNA in situ) PMID:16602821
- Atp6v1e1: (TS22, RNA in situ) PMID:14681479
- Polr1c: (TS22, RNA in situ) PMID:14681479
- Chrna4: (TS22, RNA in situ) PMID:14681479
- Foxp4: (TS28, RNA in situ) PMID:16602821
- Cdkn2d: (TS28, RNA in situ) PMID:16602821
- B3galt2: (TS22, RNA in situ) PMID:14681479
- Adcy3: (TS22, RNA in situ) PMID:14681479
- Srm: (TS22, RNA in situ) PMID:14681479
- Camkk1: (TS28, RNA in situ) PMID:16602821
- Kars1: (TS22, RNA in situ) PMID:14681479
- Sez6l: (TS28, RNA in situ) PMID:16602821
- Csnk1g3 (casein kinase 1, gamma 3): (TS28, RNA in situ) PMID:16602821
- Gabrr3: (TS28, RNA in situ) PMID:16602821
- Slc13a1: (TS22, RNA in situ) PMID:14681479
- Amd1: (TS22, RNA in situ) PMID:14681479
- Barhl2: (TS22, RNA in situ) PMID:14681479
- Apc (APC, WNT signaling pathway regulator): (TS28, RNA in situ) PMID:16602821
- Slc13a3: (TS28, RNA in situ) PMID:16602821
- Evl: (TS28, RNA in situ) PMID:16602821
- Dazap1: (TS22, RNA in situ) PMID:14681479
- Prkcb: (TS28, RNA in situ) PMID:16602821
- Cpt2: (TS22, RNA in situ) PMID:14681479; (TS28, RNA in situ) PMID:16602821
- Gpld1: (TS22, RNA in situ) PMID:14681479
- Cdk5rap2: (TS28, RNA in situ) PMID:16602821
- Guk1: (TS22, RNA in situ) PMID:14681479
- Gusb: (TS22, RNA in situ) PMID:14681479
- Rian: (TS28, RNA in situ) PMID:16602821
- Gabrb1 (gamma-aminobutyric acid type A receptor subunit beta 1): (TS22, RNA in situ) PMID:14681479
- Igfbp2 (insulin-like growth factor binding protein 2): (TS28, RNA in situ) PMID:16602821
- Fgf5: (TS22, RNA in situ) PMID:14681479
- Ndst4: (TS22, RNA in situ) PMID:14681479
- Bub1b: (TS22, RNA in situ) PMID:14681479
- Pou4f1: (TS28, RNase protection) PMID:7904822
- Grtp1: (TS28, RNA in situ) PMID:16602821
- Efna4: (TS28, RNA in situ) PMID:16602821
- Ptpn5: (TS28, RNA in situ) PMID:16602821
- Fgf15: (TS22, RNA in situ) PMID:14681479
- Dmbt1: (TS28, RNA in situ) PMID:16602821
- E2f8: (TS28, RNA in situ) PMID:16602821
- Srsf1: (TS28, RNA in situ) PMID:16602821
- Rnpepl1: (TS28, RNA in situ) PMID:16602821
- Pnpo: (TS22, RNA in situ) PMID:14681479
- Vat1l: (TS28, RNA in situ) PMID:16602821
- AB041806: (TS28, RNA in situ) PMID:16602821
- Csmd3: (TS25, RNA in situ) PMID:21862448
- Mid2: (TS22, RNA in situ) PMID:14681479
- Elovl2: (TS22, RNA in situ) PMID:14681479
- E2f4: (TS22, RNA in situ) PMID:14681479; (TS28, RNA in situ) PMID:16602821
- Apod: (TS28, RNA in situ) PMID:16602821
- Ptger4: (TS28, RNA in situ) PMID:16602821
- Ankk1: (TS28, western) PMID:19853839
- Pfkfb2: (TS22, RNA in situ) PMID:14681479
- Mvk: (TS22, RNA in situ) PMID:14681479
- Slc35h1: (TS28, RNA in situ) PMID:16602821
- Haus6 (HAUS augmin-like complex, subunit 6): (TS22, RNA in situ) PMID:14681479
- Steap1 (six transmembrane epithelial antigen of the prostate 1): (TS28, RNA in situ) PMID:16602821
- Mcm7: (TS22, RNA in situ) PMID:14681479
- Nsfl1c: (TS28, RNA in situ) PMID:16602821
- Zfp423: (TS22, RNA in situ) PMID:14681479
- Lsamp: (TS22, RNA in situ) PMID:14681479; (TS28, RNA in situ) PMID:9221918
- Jph4: (TS28, RNA in situ) PMID:16602821
- Cdh10 (cadherin 10): (TS22, RNA in situ) PMID:14681479
- Fbxl5: (TS28, RNA in situ) PMID:16602821
- Gbx2: (TS22, RNA in situ) PMID:14681479
- Mapk6: (TS22, RNA in situ) PMID:14681479
- Kdm4b: (TS25, RNA in situ) PMID:27023172; (TS23, RNA in situ) PMID:27023172; 2 more
- Cldn1: (TS28, RNA in situ) PMID:16602821
- Aldh2 (aldehyde dehydrogenase 2, mitochondrial): (TS22, RNA in situ) PMID:14681479
